Organism: Homo sapiens
Source: DisGeNET, curated associations
Class: Disease or Syndrome

Associated genes (6):
- TNF (tumor necrosis factor): score 0.39; CTD; 1 papers
- IL1A (interleukin 1 alpha): score 0.31; CTD; 1 papers
- IL1B (interleukin 1 beta): score 0.31; CTD; 1 papers
- C2 (complement C2): score 0.30; CTD; 1 papers
- C9 (complement C9): score 0.30; CTD; 1 papers
- HLA-B (major histocompatibility complex, class I, B): score 0.30; CTD; 1 papers

Disease: Dermatomyositis, Childhood Type
UMLS: C0263666
